# positive regulation of metabolic process

Organism: Homo sapiens
Source: Harmonizome dataset GO Biological Process Annotations 2023
Set type: biological process
Association: gene-biological process associations from curated gene annotations
Measurement: association by literature curation

Any process that activates or increases the frequency, rate or extent of the chemical reactions and pathways within a cell or an organism. (Gene Ontology, GO_0009893)

Genes (109):
- ACADL (acyl-CoA dehydrogenase long chain)
- ACHE (acetylcholinesterase (Yt blood group))
- ACSL1 (acyl-CoA synthetase long chain family member 1)
- ADCYAP1 (adenylate cyclase activating polypeptide 1)
- ADIPOQ (adiponectin, C1Q and collagen domain containing)
- ADIPOR1 (adiponectin receptor 1)
- ADIPOR2 (adiponectin receptor 2)
- ADRB1 (adrenoceptor beta 1)
- ADRB2 (adrenoceptor beta 2)
- ADRB3 (adrenoceptor beta 3)
- ALMS1 (ALMS1 centrosome and basal body associated protein)
- ALPL (alkaline phosphatase, biomineralization associated)
- APC (APC regulator of Wnt signaling pathway)
- APLP2 (amyloid beta precursor like protein 2)
- BSCL2 (BSCL2 lipid droplet biogenesis associated, seipin)
- CAMK1D (calcium/calmodulin dependent protein kinase ID)
- CAV1 (caveolin 1)
- CCR2 (C-C motif chemokine receptor 2)
- CD36 (CD36 molecule (CD36 blood group))
- CEBPB (CCAAT enhancer binding protein beta)
- CLEC7A (C-type lectin domain containing 7A)
- CMKLR1 (chemerin chemokine-like receptor 1)
- CNKSR2 (connector enhancer of kinase suppressor of Ras 2)
- CNOT3 (CCR4-NOT transcription complex subunit 3)
- CPT2 (carnitine palmitoyltransferase 2)
- CXCR4 (C-X-C motif chemokine receptor 4)
- DBH (dopamine beta-hydroxylase)
- DECR1 (2,4-dienoyl-CoA reductase 1)
- DIO2 (iodothyronine deiodinase 2)
- DISP3 (dispatched RND transporter family member 3)
- DYNC1H1 (dynein cytoplasmic 1 heavy chain 1)
- EBF2 (EBF transcription factor 2)
- EHMT1 (euchromatic histone lysine methyltransferase 1)
- ELOVL3 (ELOVL fatty acid elongase 3)
- ELOVL6 (ELOVL fatty acid elongase 6)
- EPAS1 (endothelial PAS domain protein 1)
- ESRRG (estrogen related receptor gamma)
- FABP4 (fatty acid binding protein 4)
- FABP5 (fatty acid binding protein 5)
- FFAR4 (free fatty acid receptor 4)
- FGF21 (fibroblast growth factor 21)
- FH (fumarate hydratase)
- G0S2 (G0/G1 switch 2)
- GADD45G (growth arrest and DNA damage inducible gamma)
- GATM (glycine amidinotransferase)
- GHRL (ghrelin and obestatin prepropeptide)
- GJA1 (gap junction protein alpha 1)
- GNAS (GNAS complex locus)
- GPR3 (G protein-coupled receptor 3)
- GRB10 (growth factor receptor bound protein 10)
- HADHA (hydroxyacyl-CoA dehydrogenase trifunctional multienzyme complex subunit alpha)
- HCRT (hypocretin neuropeptide precursor)
- HDAC3 (histone deacetylase 3)
- HSF1 (heat shock transcription factor 1)
- IFNG (interferon gamma)
- IGF1R (insulin like growth factor 1 receptor)
- IGHA1 (immunoglobulin heavy constant alpha 1)
- IGHA2 (immunoglobulin heavy constant alpha 2 (A2m marker))
- IL13 (interleukin 13)
- IL18 (interleukin 18)
- IL4 (interleukin 4)
- IL4R (interleukin 4 receptor)
- INS (insulin)
- INSR (insulin receptor)
- IRF4 (interferon regulatory factor 4)
- JAK2 (Janus kinase 2)
- JCHAIN (joining chain of multimeric IgA and IgM)
- KDM1A (lysine demethylase 1A)
- KDM3A (lysine demethylase 3A)
- KDM6B (lysine demethylase 6B)
- LCN2 (lipocalin 2)
- LEP (leptin)
- LEPR (leptin receptor)
- LGALS13 (galectin 13)
- LPIN1 (lipin 1)
- MFAP2 (microfibril associated protein 2)
- MFN2 (mitofusin 2)
- MUC1 (mucin 1, cell surface associated)
- OGT (O-linked N-acetylglucosamine (GlcNAc) transferase)
- OMA1 (OMA1 zinc metallopeptidase)
- OXT (oxytocin/neurophysin I prepropeptide)
- OXTR (oxytocin receptor)
- PDGFC (platelet derived growth factor C)
- PER2 (period circadian regulator 2)
- PHOX2B (paired like homeobox 2B)
- PPARGC1A (PPARG coactivator 1 alpha)
- PPARGC1B (PPARG coactivator 1 beta)
- PRDM16 (PR/SET domain 16)
- PRKAB1 (protein kinase AMP-activated non-catalytic subunit beta 1)
- PRKAB2 (protein kinase AMP-activated non-catalytic subunit beta 2)
- PRLR (prolactin receptor)
- PTH2R (parathyroid hormone 2 receptor)
- SCD (stearoyl-CoA desaturase)
- SIRT6 (sirtuin 6)
- SLN (sarcolipin)
- SMARCA4 (SWI/SNF related BAF chromatin remodeling complex subunit ATPase 4)
- STAT6 (signal transducer and activator of transcription 6)
- SYK (spleen associated tyrosine kinase)
- THRA (thyroid hormone receptor alpha)
- TNF (tumor necrosis factor)
- TRPM8 (transient receptor potential cation channel subfamily M member 8)
- TRPV2 (transient receptor potential cation channel subfamily V member 2)
- TSHR (thyroid stimulating hormone receptor)
- UCP1 (uncoupling protein 1)
- UCP2 (uncoupling protein 2)
- VEGFA (vascular endothelial growth factor A)
- YBX2 (Y-box binding protein 2)
- ZBTB7B (zinc finger and BTB domain containing 7B)
- ZNF516 (zinc finger protein 516)

Link: http://amigo.geneontology.org/amigo/term/GO_0009893
